# hypothyroidism

Organism: Homo sapiens
Source: DISEASES (Jensen lab), knowledge channel; confidence from 1 to 5

A thyroid gland disease which involves an underproduction of thyroid hormone.

Genes annotated directly (1):
- SLC26A4 (solute carrier family 26 member 4): confidence 5, MedlinePlus

Genes annotated directly: confidence 5, MedlinePlus | confidence 4, UniProtKB-KW (12):
DUOX2, DUOXA2, IYD, NKX2-5, PAX8, SLC5A5, TG, THRA, TPO, TRHR, TSHB, TSHR

Genes annotated directly: confidence 4, UniProtKB-KW (7):
- FOXE1 (forkhead box E1)
- GLIS3 (GLIS family zinc finger 3)
- IGSF1 (immunoglobulin superfamily member 1)
- IRS4 (insulin receptor substrate 4)
- KMT2D (lysine methyltransferase 2D)
- NKX2-1 (NK2 homeobox 1)
- TBL1X (transducin beta like 1 X-linked)

Further genes annotated to more specific terms (2):
EZH2, KAT6B

Identifier: DOID:1459
Synonyms: hypothyroidisms; thyroid deficiency; thyroid insufficiency; Thyroid-Stimulating Hormone Deficiencies; Thyroid Stimulating Hormone Deficiency; TSH Deficiencies
Parent terms: is a syndrome; is a thyroid gland disease
Child terms with annotated genes: congenital hypothyroidism (22)
